ZNF559 (Homo sapiens): relations recorded in curated interaction databases

ZNF559 interacts with CABP5 (IntAct/BioGRID) [PMID 32296183]; CARD10 (IntAct/BioGRID) [PMID 32296183]; KRTAP10-1 (IntAct/BioGRID) [PMID 25416956, 29892012, 31515488]; KRTAP10-3 (IntAct/BioGRID) [PMID 25416956, 29892012]; KRTAP10-5 (IntAct/BioGRID) [PMID 25416956, 29892012]; KRTAP10-8 (IntAct/BioGRID) [PMID 32296183]; KRTAP4-2 (IntAct/BioGRID) [PMID 25416956]; MAPK9 (IntAct/BioGRID) [PMID 32296183]; MDFI (IntAct/BioGRID/HPRD) [PMID 16189514, 21516116, 25416956, 29892012, 32296183]; MTDH (BioGRID) [PMID 22199357]; PRKAG2 (BioGRID) [PMID 31900314].